Dowling-Degos disease
Xenopus laevis, Alliance of Genome Resources disease annotations

A pigmentation disease characterized by a reticulate pattern of abnormally dark skin coloring, particularly in the body's folds and creases.

Identifier: DOID:0060256
Synonyms: acropigmentatio reticularis; dark dot disease; DDD; Dowling-Degos-Kitamura disease; reticular pigment anomaly of flexures; RPK
Parent terms: is a Hyperpigmentation; is a Genetic Skin Diseases; is a Papulosquamous Skin Diseases
Child terms with annotated genes: reticulate acropigmentation of Kitamura (2)
Evidence codes: IEA electronic annotation

Associated genes (1):
- pofut1.L (protein O-fucosyltransferase 1 L homeolog): implicated via orthology, IEA based on POFUT1 (Hsa)

Further genes annotated to more specific terms (2):
adam10.L adam10.S
